immunodeficiency 24
Mus musculus, Alliance of Genome Resources disease annotations

A severe combined immunodeficiency characterized by impaired proliferation of activated T and B cells in response to antigen receptor-mediated activation that has material basis in homozygous or compound heterozygous mutation in the CTPS1 gene on chromosome 1p34.2.

Identifier: DOID:0111938
Synonyms: COMBINED IMMUNODEFICIENCY DUE TO CTPS1 DEFICIENCY; CTPS1-RELATED CONDITION; IMD24; SCID due to CTPS1 deficiency; severe combined immunodeficiency due to CTPS1 deficiency
Parent terms: is a autosomal recessive disease; is a severe combined immunodeficiency
Evidence codes: IEA electronic annotation; TAS traceable author statement

Associated genes (1):
- Ctps1 (cytidine 5'-triphosphate synthase 1): implicated via orthology, IEA based on CTPS1 (Hsa)

Shown not to apply (1):
- Ctps1 : not implicated, TAS (Ctps1<em1Slat>) PMID:38438357
